Organism: Homo sapiens
Source: Harmonizome dataset TISSUES Text-mining Tissue Protein Expression Evidence Scores
Set type: tissue
Association: protein-tissue associations from automated text-mining of biomedical literature
Measurement: association by text-mining

Genes (103):
PRL, TUBB2A, TUBB, DEK, HTR1F, MAOB, CHRM4, COMT, CYP3A4, ESCO1, PHPT1, CYP2D7, DRD2, PES1, CYP2D6, TRH, MAB21L2, SELENBP1, HTR2C, HTR1A, TARBP2, PARP14, GET1, TREX1, ZFYVE1,
NPS, HTR3A, A1BG, DAD1, PPIG, FA2H, GOLPH3, LECT2, OPN3, TNFRSF4, BAIAP2, IFITM3, AP1AR, ADAMTS2, KCNA5, MAD2L2, SLN, ALB, DDC, BCAT1, GOT1, ELSPBP1, HLA-DMA, SYN2, PHF20,
CALCA, GOT2, HTR1B, SYN3, TADA3, ALPP, ADRA2C, KIF5B, DGAT2, LOXL1, TAC1, CHST3, FYB1, CILK1, HHAT, PON1, ALPG, ALPL, TAS1R3, B4GALT6, GNA15, GNA11, FLCN, HRH2, VIP,
CYP4V2, ECI1, HSD17B1, KNG1, TBX3, TPM2, MGP, CBS, PPIF, RAB3D, CGA, SCX, GGT1, CHRM2, MYLK, CYP20A1, INS, ERAS, MAOA, ADRA1A, HCRT, GNRH1, DRD3, ADCY2, IFT122,
ITGA2, DIO2, COLQ

Gene set: hippocampus minor
The lower of two elevations on the medial wall of the posterior horn of the lateral ventricle of the brain, caused by the depth of the calcarine sulcus. (BRENDA Tissue and Enzyme Source Ontology, BTO_0004691)
